biliary tract disease
Homo sapiens, Harmonizome dataset DISEASES Text-mining Gene-Disease Association Evidence Scores

Set type: disease
Association: gene-disease associations from automated text-mining of biomedical literature
Measurement: association by text-mining

Genes (829):
ALPG, ALPP, ALPL, ABCB11, ABCB4, GGT1, ATP8B1, NR1H4, GOT1, SLC10A1, GOT2, SLC25A13, CCK, ABCC2, ALB, CYP7A1, GGT2P, ABCC4, VPS33B, SLCO1C1, ABCC3, SLCO4A1, F2, NR1I3, NR1I2,
SLCO1B1, SLC10A2, GPBAR1, NR0B2, NT5E, JAG1, VIPAS39, TNF, CD79A, LCAT, LAP3, UTP4, KRT7, ELOVL6, CRP, SEPSECS, GUSB, AFP, IL6, TJP1, NISCH, DNAH8, CD4, SST, HLA-C,
RNASE2CP, KRT19, MARS1, GCG, CAT, BCHE, PCNA, HSD3B7, BCS1L, SLCO1A2, ABCG8, SLC51A, CYP8B1, CLDN1, BAAT, MPO, SOD2, AQP8, TGFB1, CFTR, SLC51B, ABCG5, OCLN, UGT1A5, SOBP,
UGT1A1, CP, LTF, TTR, SLC22A8, GAST, SLCO1B3, CYP3A4, DHRS9, ATP12A, ATP4A, CLDN7, TP53, RAB11A, SCTR, SLC25A37, INS, RELT, SERPINA1, FGF19, GSTA1, ONECUT1, PER2, IL1B, GSTA2,
SORD, SP100, HNF1B, UGT1A4, GPX5, GSTA3, UGT1A3, GPX4, ICAM1, GPX1, GSTA4, UGT1A6, RXRA, TJP2, ABCB1, ASS1, HIVEP1, PRLR, UGT1A10, MRPS7, NCAM1, KHDRBS3, MADCAM1, HNF1A, CCL25,
CASP3, BPI, ENPP2, UGT1A7, HP, CELA3B, SLC23A1, HPR, DGUOK, CFC1, UGT2B4, KRAS, CYP27A1, UGT1A8, MUC5B, AKR1D1, CCN2, SLCO2B1, PER1, TNFRSF21, MUC6, CELA1, F3, UGT1A9, SULT2A1,
HES1, GPT2, PRTN3, SLC22A7, SLC4A2, HLA-A, BAX, MUC2, TLR4, IL2, SERPINC1, CD68, IGF1, NRAS, HSF4, CD40LG, DECR1, DNTT, CDX2, HAL, GOT1L1, IL2RA, OTC, PTGS2, PTGIR,
TIMP1, HRAS, LPA, SLC35A2, HNF4A, SMUG1, FTL, LYZ, FTH1, ATP8B2, PLA2G1B, CDC50B, ABO, CYP2B6, TDH, GPT, FN1, SLC22A1, PPARA, ABCG2, PKHD1, PER3, FECH, POMC, PRSS1,
NOTCH2, SPATA20, NOTCH2NLA, IL10, KRT20, GSR, SCO1, CTSG, ACP3, SQOR, CASP8, FOXP3, APOB, MGAM, ANPEP, EBAG9, STK10, UTP3, ERP29, ATP8B3, ABCC1, CXCL8, CA2, B3GAT2, TJP3,
BBS2, HHAT, ALPI, XPNPEP1, PTPRE, ADD3, SYP, PENK, SLC27A5, OR4F29, IL21R, RIMBP2, MICA, TGFBR2, CABIN1, CHGA, KRT8, HLA-DRB1, SLC45A2, JUN, HLA-B, FCGBP, RNASEH2A, ATP8B4, MMP2,
RDX, PPY, RBMY1A1, DLAT, KRT18, GPR35, VDR, AKT1, CCL2, LPCAT3, NPC1, LPCAT1, HAMP, BLVRA, RFX6, F8, MUC1, MLN, KIAA0586, IFNA2, CEACAM1, EDN1, PIDD1, TAC1, FUT2,
LPCAT2, FASLG, MPV17, DAGLB, PPARG, PAPSS2, ELANE, MUC4, GALK1, SRPK3, APOE, MST1, BGLAP, NOTCH1, CUTA, PNLIPRP1, ENAM, SIK3, GP1BA, TNFRSF1B, FBL, TF, DMBT1, PLG, CLDN12,
ESR1, APOA1, GJB6, CDKN2A, HMOX1, KCNIP4, MARCHF6, PPIG, HGS, CLDN4, PNLIP, CYB5A, MIR1273D, CCR5, CTSC, PGRMC1, B3GAT1, SMAD3, HLA-E, GRP, SCD, MMP3, SPP1, NTS, IDH3G,
UGT3A1, FABP6, F12, ITGAM, FBLL1, CD34, HADHA, FGD5, GSS, AKR7A3, CXCL10, S100A9, ACTB, FUT3, AP1S1, HEXD, STAT3, CDX1, F5, CYP1A2, ADH5, CD19, CYP2E1, LIPC, ZNF135,
ATP8A1, PKM, KIF12, PTH, CYP7B1, ADGRL4, PDZD2, SLC22A4, LOXL2, ALDOC, PEX14, TFF1, PNPLA3, MNT, FLNA, POR, ASGR2, CA3, ATP11C, PIGA, OGDH, NPC2, ACTG1, NPS, ESR2,
GRHL1, VCAM1, ALG8, KMT2A, LEP, CLEC3A, SMAD2, NDUFS4, CHRM2, NFIC, NDUFS3, LIG3, SLC6A7, ENTPD3, PHF20, ASGR1, NFIX, CLEC2B, MPIG6B, TLR3, ENO1, INHBC, NR3C1, SSR4, APOC3,
PDGFB, VPS33A, ATP8A2, NFIA, ITGA2, FSCN1, MCF2L, ENO2, MET, SLCO3A1, CAPN7, IL12B, VIP, CPLX3, EXOC7, FADD, TNFSF10, CDH1, CLEC10A, COASY, SLC4A4, NFIB, SPINK1, NR1H3, SBDS,
IRAK1BP1, PLXNB3, CD44, VEGFA, S100A4, PDIA4, CD86, TES, IFNA1, COL1A1, PEMT, NT5C3A, EFS, HPCA, GRAP, TPGS2, CHD1L, NASP, SEC23B, TNFRSF25, PAAF1, SLC22A6, TREM1, KRT81, HOPX,
CTRB1, CHRM3, TARP, TTC39A, REG1B, RPL5, TIMM13, KYAT1, DCLK1, SLC6A20, MLC1, MX1, XYLT2, BLOC1S3, CXCR6, COX17, PPARGC1B, ELF3, ATP5PF, PPT1, SLC26A6, F10, PTGIS, DUSP8, MAN1A1,
ACAP3, GPC1, PCNT, EVL, COL4A1, DLG5, MSR1, AK7, DUT, ARL6IP5, GEN1, LIN37, FHL1, USF2, AZU1, MAP9, STX3, NOD2, IGLV1-47, LDOC1, KIFC3, HLA-DRB3, ALDOB, LMBRD1, REG1A,
RAP2A, OLFML3, MUC17, GPC6, LBP, HLA-DRB4, MMP15, CIC, FBXO8, TLR7, SLC25A20, NPPA, TRIM37, CARD10, CCBE1, CD93, LRBA, SLC22A5, ELSPBP1, THAP3, DAPK1, MICB, SNN, SP140, DHX9,
OPTN, DPF2, MATK, NOX3, CXCL16, NOVA2, CTDSP2, ADAD1, PPFIBP2, MIXL1, ID4, PRDM2, STPG1, BANF1, TCF4, LCT, NT5C, API5, HLA-DRB5, NUDT1, ZMIZ1, PGF, SIGLEC10, LHX2, PDX1,
MASP1, EDA, PEG10, FKBP4, ERAS, DSC2, SLC35B4, RBMS1, AQP9, HLX, IL21, MT1A, COL3A1, NAA50, SH2D1A, RYBP, PKD1P6, ARHGEF12, SMAD4, LRP5, IL33, SMARCA1, DSC3, ALDOA, KITLG,
AFDN, SLC26A3, KRT14, GCOM1, MNX1, BSG, TAP1, ATOX1, FADS1, MYO5B, IL1RAP, PPP2R2A, GPR176, TAS1R3, HLA-DPA1, GPI, IGFBP3, CPS1, PKD1, TGFBI, GNAI3, TIMP2, BCL2L11, TLR8, GHR,
PPP2R2B, IDH3A, TECR, PRSS3, COL2A1, SLC2A1, ITPR2, CCL20, MMP7, CPB1, LIFR, PSCA, SPARC, IDH3B, SMPD3, MSI1, LIN9, MLANA, RRAS, MCM8, PAOX, SP6, XPR1, IGFBP2, CD101,
FOXA2, F7, PTDSS1, MDK, MMP12, ZFPM2, GH1, HTATIP2, MMP23B, CLEC3B, LY96, HLA-DPB1, ADAM17, PEX2, ANGPTL7, PTER, SIM2, RHCE, SERPINB1, PTPRF, MDH2, MLH1, PDPN, KNG1, IRF9,
DMRTA1, MDH1, ITGB2, PDGFRB, CDH4, PEG3, GAK, TTC34, THRSP, SNRNP40, TNFRSF12A, SPINT1, IRF6, FBN1, GLB1, PRKCZ, FOXF1, ENTPD1, ESPN, BTD, FUT4, CCDC27, CTLA4, PDXP, ATG16L1,
MKI67, IGFBP1, BLTP1, TLR2, NKX2-3, NTHL1, EYA4, AURKAIP1, FOXM1, TUBGCP4, GABRD, LARS1, PDHX, MUC3A, SCN2A, TGFB2, MBD4, RIGI, MIR22, PSMA2, SLC67A1, PTAFR, LRRC32, SYVN1, NEIL1,
AFM, TNFAIP6, GABRA2, MMEL1, SCN5A, SLC50A1, CRAT, COL1A2, MCOLN1, AGL, TFAM, OPCML, MTX1, IDH2, ANXA3, EPHA7, INF2, NF1, DYNC1H1, PCTP, CARM1, HOXB4, SHF, GNPTAB, TFF3,
EPHX1, CGA, POLB, PIK3C2A, AP1M2, CDH5, GALT, MFN1, C3AR1, MYD88, LGALS3, ADRA1D, GDF9, CYP2C19, RUNX3, NBEAL2, PTPN22, SOX17, CD40, ARHGEF16, PRSS21, ARHGEF7, SEMA6C, INVS, HMGA2,
ALOX5, ARG1, RHD, SELE, GCFC2, CETP, PDZK1, DVL2, IDH1, SPART, RBP1, DLD, SGO1, CDKN1A, NTM, NAAA, MFN2, AP2M1, GRB2, ZC3H12D, HGFAC, TMPRSS15, GNAS, TSG101, HLA-DQA1,
TBXA2R, PRAMEF12, SOX9, TPRG1L, UPP1, RAB3D, THEM4, DHCR24, TOB1, S100A8, MMD2, TFF2, NFE2L2, F13A1, CLTC, GFM1, PLD2, REN, RIPK4, MAT2A, ACTA2, CDIPT, MIR137, NEU2, CDK11A,
ACTA1, CBS, CD1D, LAMC2, GBE1, CSH1, MMP9, PRRC2A, STAT1, SERAC1, S100A10, LIG1, SHC3, IL23A, WNT2B, LTBP3, TNFRSF6B, IGLV3-10, CRH, KIR2DL3, BMP4, TFPI, TFRC, CDC6, CSH2,
ACOT13, AIRE, APEH, GLRX
